Compounds and their targets, Probes & Drugs
Organism: Homo sapiens

PD083994: BACE1 (biochemical pActivity 7.62); CTSD (biochemical pActivity 5.85)
CARBOCYCLIC PEPTIDOMIMETIC: BACE1 (biochemical pActivity 7.8)
PD085058: BACE1 (biochemical pActivity 7.92); CTSD (biochemical pActivity 6.52)
VERUBECESTAT: BACE1 (biochemical pActivity 8.76); BACE2 (biochemical pActivity 9.43)
PD041070: BACE1 (biochemical pActivity 8.8; cellular pActivity 7.84); CTSD (biochemical pActivity 8.22)
PD185441: BACE1 (biochemical pActivity 9.52)
AZ3971: BACE1 (competitive inhibitor; biochemical pActivity 7.52)
AZD3839: BACE1 (competitive inhibitor; biochemical pActivity 7.58)
LY-2886721: BACE1 (competitive inhibitor; biochemical pActivity 7.7; cellular pActivity 7.69); BACE2 (biochemical pActivity 7.99)
oxazine 89: BACE1 (competitive inhibitor; biochemical pActivity 7.92; cellular pActivity 7.94)
PMID22911925C2: BACE1 (competitive inhibitor; biochemical pActivity 8.26; cellular pActivity 8.0)
Lanabecestat: BACE1 (competitive inhibitor; biochemical pActivity 8.66; cellular pActivity 9.47)
PMID23412139C16: BACE1 (competitive inhibitor; biochemical pActivity 8.77; cellular pActivity 7.96)
TAK-070: BACE1 (inhibitor; biochemical pActivity 4.72)
BACE2-IN-1: BACE1 (inhibitor; biochemical pActivity 6.09); BACE2 (inhibitor; biochemical pActivity 8.8)
convolidine: BACE1 (inhibitor; biochemical pActivity 6.31)
example 2 (WO2013004676): BACE1 (inhibitor; biochemical pActivity 7.59; cellular pActivity 7.58); BACE2 (inhibitor; biochemical pActivity 8.7; cellular pActivity 8.7)
PMID21907142CJ: BACE1 (inhibitor; biochemical pActivity 7.74; cellular pActivity 9.03); BACE2 (inhibitor; biochemical pActivity 8.22)
MK-8931: BACE1 (inhibitor; biochemical pActivity 8.11; cellular pActivity 7.89)
PF-06751979: BACE1 (inhibitor; biochemical pActivity 8.14); KCNH2 (cellular pActivity 5.0)
elenbecestat: BACE1 (inhibitor; biochemical pActivity 8.15; cellular pActivity 8.15; drug target)
FAH65E(-): BACE1 (inhibitor; biochemical pActivity 8.3)
NB-360: BACE1 (inhibitor; biochemical pActivity 8.3); BACE2 (inhibitor; biochemical pActivity 8.3); APP (cellular pActivity 8.4)
PF-06684511: BACE1 (inhibitor; biochemical pActivity 9.15)
compound 15 [PMID: 25699151]: BACE1 (inhibitor; biochemical pActivity 9.52; cellular pActivity 8.4)
PF-06751979: BACE2 (biochemical pActivity 6.62; cellular pActivity 6.71); KCNH2 (biochemical pActivity 4.81; cellular pActivity 4.81); BACE1 (biochemical pActivity 7.43; cellular pActivity 8.14)
PD128122: BACE2 (biochemical pActivity 7.06); KCNH2 (cellular pActivity 5.7); BACE1 (biochemical pActivity 7.23; cellular pActivity 8.44)
AZ-4217: BACE2 (biochemical pActivity 8.12); KCNH2 (cellular pActivity 5.55); BACE1 (competitive inhibitor; biochemical pActivity 8.74; cellular pActivity 9.8)
OM00-3: BACE2 (biochemical pActivity 8.52); BACE1 (biochemical pActivity 9.51; cellular pActivity 8.22)
example 41 (WO2012028563): BACE2 (inhibitor; biochemical pActivity 10.0)
compound 3 [PMID: 27347366]: BACE2 (inhibitor; biochemical pActivity 10.51)
PD051269: BACE2 (inhibitor; biochemical pActivity 6.15)
Lanabecestat: BACE2 (inhibitor; biochemical pActivity 6.43); APP (biochemical pActivity 9.38); BACE1 (inhibitor; biochemical pActivity 8.92; cellular pActivity 8.26; drug target)
compound 6 [PMID: 34553947]: BACE2 (inhibitor; biochemical pActivity 6.73); BACE1 (inhibitor; biochemical pActivity 9.89; cellular pActivity 8.64)
example 20 (WO2010128058): BACE2 (inhibitor; biochemical pActivity 8.22)
example 92 [WO2012095521]: BACE2 (inhibitor; biochemical pActivity 8.4); BACE1 (biochemical pActivity 8.2)
example 98 (WO2011020806): BACE2 (inhibitor; biochemical pActivity 9.0)
VERUBECESTAT: BACE2 (inhibitor; biochemical pActivity 9.68); BACE1 (competitive inhibitor, inhibitor; biochemical pActivity 9.12; cellular pActivity 8.4; drug target); KCNH2 (cellular pActivity 5.66)
PD147308: BAD (biochemical pActivity 4.75); BCL2 (biochemical pActivity 5.25)
PD147731: BAD (biochemical pActivity 4.95); BCL2 (biochemical pActivity 6.96)
